Serine protease hepsin (HPN)
Therapeutic Target Database, patented-recorded target

Gene: HPN
Synonyms: Transmembrane protease, serine 1; HPN; HEPSIN
Class: Peptidase
EC number: EC 3.4.21.106
Function: Plays an essential role in cell growth and maintenance of cell morphology. May mediate the activating cleavage of HGF and MST1/HGFL. Plays a role in the proteolytic processing of ACE2.

Drugs by highest clinical status
Patented: AC1LFXA6 (inhibitor)
Investigative: CRA_1144 (inhibitor); Benzylsulfinic Acid (inhibitor)
